MP:0002685 abnormal spermatogonia proliferation
Mus musculus, Enrichr library MGI Mammalian Phenotype 2017

Set type: genes associated with a phenotype

Genes (16):
- Ranbp9 (RAN binding protein 9)
- Nr1h2 (nuclear receptor subfamily 1, group H, member 2)
- Brip1 (BRCA1 interacting protein C-terminal helicase 1)
- Gal3st1 (galactose-3-O-sulfotransferase 1)
- Taf4b (TATA-box binding protein associated factor 4b)
- Bmp8b (bone morphogenetic protein 8b)
- Dazap1 (DAZ associated protein 1)
- Fshr (follicle stimulating hormone receptor)
- Nxf2 (nuclear RNA export factor 2)
- Etv5 (ets variant 5)
- Tsc22d3 (TSC22 domain family, member 3)
- Cirbp (cold inducible RNA binding protein)
- Cit (citron)
- Patz1 (POZ (BTB) and AT hook containing zinc finger 1)
- Vrk1 (vaccinia related kinase 1)
- Kit (Kit proto-oncogene receptor tyrosine kinase)
